Compound: ICX5608975
Species: Homo sapiens
Database: Probes & Drugs

Targets (11):
- ADRA1A (adrenoceptor alpha 1A): biochemical pActivity 8.17
- ADRA1B (adrenoceptor alpha 1B): biochemical pActivity 8.17
- ADRA1D (adrenoceptor alpha 1D): biochemical pActivity 8.17
- DRD1 (dopamine receptor D1): biochemical pActivity 6.4
- DRD2 (dopamine receptor D2): biochemical pActivity 7.22
- HTR1A (5-hydroxytryptamine receptor 1A): biochemical pActivity 9.66
- HTR1B (5-hydroxytryptamine receptor 1B): biochemical pActivity 6.16
- HTR2A (5-hydroxytryptamine receptor 2A): biochemical pActivity 6.52
- HTR2C (5-hydroxytryptamine receptor 2C): biochemical pActivity 6.22
- HTR3A (5-hydroxytryptamine receptor 3A): biochemical pActivity 6.1
- HTR3B (5-hydroxytryptamine receptor 3B): biochemical pActivity 6.1
